cilium movement
Rattus norvegicus, Gene Ontology annotations

The directed, self-propelled movement of a cilium.

Identifier: GO:0003341
Synonyms: microtubule-based flagellum movement
Parent terms: is a microtubule-based movement
Child terms with annotated genes: epithelial cilium movement involved in extracellular fluid movement (49); cilium movement involved in cell motility (228)
Aspect: biological process
Evidence codes: IBA biological aspect of ancestor; IEA electronic annotation; ISO sequence orthology; ISS sequence or structural similarity

Genes annotated directly (13):
- Ccdc39 (coiled-coil domain 39 molecular ruler complex subunit): acts upstream of or within, ISO | involved in, IEA
- Ccdc40 (coiled-coil domain 40 molecular ruler complex subunit): acts upstream of or within, ISO | involved in, ISO
- Cfap206 (cilia and flagella associated protein 206): involved in, ISS
- Dnaaf11 (dynein axonemal assembly factor 11): acts upstream of or within, ISO | involved in, ISO
- Dnaaf4 (dynein axonemal assembly factor 4): involved in, IEA; ISS; ISO
- Dnai1 (dynein, axonemal, intermediate chain 1): acts upstream of or within, ISO | involved in, IBA; IEA
- Dnai2 (dynein, axonemal, intermediate chain 2): acts upstream of or within, ISO | involved in, IBA
- Dnai4 (dynein axonemal intermediate chain 4): involved in, ISS; IBA; ISO
- Hydin (Hydin, axonemal central pair apparatus protein): acts upstream of or within, ISO | involved in, IBA
- Odad1 (outer dynein arm docking complex subunit 1): acts upstream of or within, ISO | involved in, ISS; IBA
- Odad2 (outer dynein arm docking complex subunit 2): acts upstream of or within, ISO | involved in, IEA
- Rsph4a (radial spoke head component 4A): involved in, IBA; ISO
- Ttc29 (tetratricopeptide repeat domain 29): involved in, ISS; IBA; ISO

Genes annotated directly: acts upstream of or within, ISO (9):
Ccdc88c, Celsr2, Dnah11, Dnah5, Dnah7, Ift88, Kif3a, Ropn1l, Zmynd10

Genes annotated directly: involved in, IBA (5):
Ccdc63 Cyb5d1 Nme5 Rsph6a Spag6

Genes annotated directly: involved in, ISO (8):
- Dnaaf6 (dynein axonemal assembly factor 6)
- Pierce1 (piercer of microtubule wall 1)
- Dnaaf5 (dynein, axonemal, assembly factor 5)
- Spef1 (sperm flagellar and cilia associated 1)
- Dnah2 (dynein, axonemal, heavy chain 2)
- Cfap70 (cilia and flagella associated protein 70)
- Pierce2 (piercer of microtubule wall 2)
- Dnaaf1 (dynein, axonemal, assembly factor 1)

Genes annotated directly: involved in, IEA (4):
Cfap221, Cfap43, Ttll3, Ttll8

Genes annotated directly: involved in, IEA; ISO (7):
Cfap65, Odad3, Odad4, Rsph9, Camsap3, Dnah9, Dnaaf19

Further genes annotated to more specific terms (226):
Adam3, Adcy10, Adcy3, Ak7, Akap3, Akap4, Apob, Aqp4, Armc12, Armc2, Armc3, Ash1l, Atp1a4, Atp2b4, Bbof1, Bbs2, Bbs4, Cabcoco1, Cabs1, Cacna1e, Catsper1, Catsper2, Catsper3, Catsper4, Catsperd,
Catspert, Catsperz, Ccdc146, Ccdc159, Ccdc181, Ccdc183, Ccdc188, Ccdc38, Ccdc57, Ccnyl1, Celf3, Cep128, Cep131, Cep70, Cep78, Cfap107, Cfap119, Cfap126, Cfap141, Cfap144, Cfap157, Cfap161, Cfap20, Cfap210, Cfap251,
Cfap276, Cfap44, Cfap45, Cfap46, Cfap47, Cfap52, Cfap53, Cfap54, Cfap57, Cfap58, Cfap61, Cfap68, Cfap69, Cfap77, Cfap90, Cfap95, Cfap97d1, Chrna7, Cimap1a, Cimip2a, Cimip2b, Cimip2c, Cwh43, Daw1, Ddx4,
Dnaaf2, Dnaaf3, Dnah1, Dnah12, Dnah17, Dnah3, Dnah6, Dnah8, Dnai3, Dnaja1, Dnali1, Dnhd1, Dpcd, Drc1, Drc4, Drc5, Drc7, Drc9, Dusp21, Dusp3, Dync2h1, Dzip1, Efcab6, Efcab9, Efhb,
Efhc1, Efhc2, Enkur, Eno4, Fam170a, Fsip2, Gapdhs, Garin2, Garin3, Garin5a, Garin5b, Gk2, Gmnc, H1f6, Hoatz, Ift81, Ing2, Inpp5b, Insl6, Invs, Iqcn, Iqub, Jhy, Katnip, Kiaa0319l,
Kif27, Klc3, Ldhc, Lrrc23, Lrrc46, Ly6k, Lztfl1, Meig1, Met, Misfa, Mns1, Mst1, Mycbpap, Nek10, Neurl1, Nherf1, Nme7, Nme8, Nphp4, Nsun7, Ofd1, Pacrg, Pdcl2, Pfn4, Pgk2,
Pla2g3, Pltp, Poc1b, Prm3, Prss55, Qrich2, Rabl2, Rfx3, Ribc1, Ribc2, Ropn1, Saxo4, Septin12, Septin4, Slc22a14, Slc22a16, Slc9b1, Slc9b2, Slc9c1, Slirp, Smcp, Sord, Spaca9, Spag16, Spag17,
Spag6l, Spag8, Spata33, Spef2, Spem1, Spem3, Spmip10, Spmip11, Spmip5, Spmip6, Spmip8, Spmip9, Stard7, Stk36, Taf7l, Tbc1d21, Tekt1, Tekt2, Tekt3, Tekt4, Tekt5, Tektip1, Tektl1, Tex101, Tle6,
Tmem232, Tmf1, Tnp1, Tnp2, Tpgs1, Tssk4, Tssk6, Ttc12, Ttc21a, Ttll1, Ttll5, Tuba1a, Tubb3, Tubb4a, Tubb4b, Tubb5, Tubb6, Txndc2, Ube2b, Ulk4, Vangl1, Vdac3, Vps13a, Wt1, Yif1b,
Zmynd12
